Organism: Homo sapiens
Source: Enrichr
Each entry lists genes read from a pathway figure of a published paper.

IL22, CD86, SRC, APC, CD83, IL22B, MAK, CD80 (PMC7461872 F3)
INSR, POMC, TRPC5, NPY, GLP1R, LEPR, AGRP, GHSR (PMC7387173 F3)
SMAD3, SMAD2, SMAD4, GRB2, SMAD7, MTOR, SMAD6, TGFBR2 (PMC3960190 F1)
BMP4, SMAD4, NDP, DAND5, NODAL (PMC6895975 F2)
NIPBL, MAU2, ESCO2, ESCO1, PDS5B, PDS5A, WAPL, HDAC8 (PMC3439829 F4)
EBP, SC5D, LBR, HSD17B7, DHCR24, DHCR7 (PMC2999931 F2)
CYP27A1, CYP27B1, VDR, CYP24A1, CYP2R1, CYP3A4, DHCR7 (PMC7230796 F1)
BLK, EGF, CDH1, GPNMB, LRRK2, HBEGF, EGFR, ARF6 (PMC6083633 F2)
CD4, IRF3, CGAS, B2M, CD1C, CD1A (PMC7541823 F7)
PCNA, RRM2, MMP2, TIMP2, MMP9 (PMC7330432 GA1)
HRK, BIK, BAD, BCL2, BAX, BMF, BID, MCL1 (PMC7139457 F1)
ACE2, SARS1, PAK1, CCL12, PTEN, CCL2 (PMC7194552 F4)
IL1B, MMP7, MMP2, STAT3, JAK1, JAK2 (PMC7686287 F6)
ME2, ME1, SIRT6, OGT, ME3, SIRT1 (PMC7255038 F3)
G6PC1, ADIPOQ, STAT3, FAS, LEPR (PMC7381294 F7)
EGF, MST1, PDK1, AJUBA, LPA, SAV1, LAT (PMC3924201 F4)
PDGFRB, SRC, MMP2, PDGFB, TIMP2, MMP9, HBEGF, MTOR (PMC3108474 F2)
NFKBIA, RELA, JUN, TP53, FOXO3, ESR2 (PMC7141219 F3)
SOCS3, SOCS1, CD5, STAT3, IL6R (PMC6071487 F2)
CD4, ROCK1, TRAF6, IRAK1, PTEN, TNF, TLR4 (PMC8113812 F5)
BMP4, IL6, SERPINE1, BCL2, GATA6, PTGS2, CNTN1 (PMC4917114 F7)
SRC, RYK, WNT5B, RAC1, DAAM1, CDC42 (PMC7058935 F11)
ACD, RELA, MAOA, TNF, PTGS2 (PMC7005212 F4)
NRAS, SRC, GSK3B, SMURF2, HRAS, KRAS, LZTR1, RIN1 (PMC7915224 F5)
XBP1, MLX, ATF6, EIF2A, ATF4 (PMC6912474 F2)
RB1, SOX2, CDK2, CDK1, PPL, NANOG (PMC7065707 F2)
CDKN2A, TERT, TP53, BRAF, TSHR (PMC7607115 F2)
GBP7, MAVS, STAT2, IRF3, IRF7, GBP3, GBP5, GBP4 (PMC7934404 F2)
AIP, ARNT, CYP1A2, AHRR, CYP1A1, AHR, CYP1B1 (PMC7279047 F1)
SMAD3, ACE2, SMAD2, ACE, SMAD4, MAK (PMC7796305 F3)
USP6NL, FASN, CDH1, MAK, GRB2, EGFR, IGF1R, HK2 (PMC7947364 F1)
ATF2, UCP1, GC, PPARGC1A, TAB1 (PMC7786386 F4)
APC, WNT5A, LRP6, LRP5, ROR2 (PMC7981155 F2)
NRAS, AURKA, HRAS, KRAS, SOS1 (PMC7491749 F4)
AHCY, NNMT, NIN, NAMPT, CD38, SIRT1 (PMC7868988 F1)
CDH2, LRR1, IGL, SRGAP1, CDC42 (PMC7785817 F2)
SMAD3, KDM3A, YAP1, TGIF1, SMAD2, TEAD1 (PMC7033461 F9)
FECH, ALAD, UROD, UROS, CPOX, PPOX (PMC7161743 F2)
MMP13, CSF2, GPNMB, MYC, TNFSF11, MMP9 (PMC7308735 F3)
SIRPB1C, SIRPB1B, SRC, SIRPB1A, SIRPA, NLRP3, TREM2, SIRPB1 (PMC7432451 F1)

Collection: PFOCR Pathways 2023
